Organism: Mus musculus
Source: Enrichr library Mouse Gene Atlas
Set type: genes expressed above or below average in a tissue or tissue sample
Resource: http://biogps.org/downloads/

Genes (301):
1810055G02Rik 2410018L13Rik 2610011E03Rik 2810416G20Rik 2810430I11Rik 6430710M23Rik 8430436N08Rik A630023A22Rik A730056A06Rik AA517864 Abi3bp Adam12 Adamts10 Adamts4 Adamtsl1 AI606473 Alx1 Ammecr1 Angptl1 Angptl4 Ankib1 Antxr1 Arf2 Arhgap28 Arhgap29
Arhgef40 Arsi Asap3 Aspn Atp8b2 Avpr1a B3galt6 B3gnt9 B4galt2 Bace1 Bdkrb1 Bet1l Bicc1 Bmper Bnc2 Boc C130021I20Rik C1qtnf2 C1qtnf3 C1qtnf6 C1qtnf7 Cacna2d1 Calhm5 Capn6 Casp12
Cavin1 Ccdc102a Ccn5 Cdh11 Cdk7 Cdkl3 Cdkn2b Cdon Cemip Cercam Chpf Chrdl1 Ckap4 Clec11a Clmp Cnmd Cnn3 Col10a1 Col11a1 Col12a1 Col14a1 Col26a1 Col8a1 Col8a2 Col9a2
Cpxm1 Cpxm2 Cpz Crispld1 Crtap Cthrc1 Cyp1b1 Czib Dact1 Dnajc25 Dnajc6 Dock1 Dsel Ecrg4 Eda Edil3 Ednra Efemp2 Egfl6 Eif2ak3 Eln Emilin1 Epha3 Ephb2 Epyc
Eva1b Eya1 Fam114a1 Fam149a Fbn1 Fbxl21 Fbxo17 Fgf2 Fkbp10 Fkbp14 Fkbp7 Fkbp9 Fmod Fstl1 FUT10 Fzd1 Fzd7 Fzd8 Gas6 Gm10575 Gm7544 Gm9776 Gng8 Gorab Gpc6
Gpr85 Gprasp3 Gpx7 Gpx8 Grb10 Grem2 Gtf2i Gxylt2 H19 Hapln1 Has2 Hdac10 Hdlbp Hhat Igdcc4 Igf2 Igfbp2 Igfbp3 Igfbp4 Ikbip Il17d Il17rd Il1rl2 Il6st Insyn2a
Islr Ism1 Itga10 Itgbl1 Kat6a Kcne4 Kdelr3 Kirrel1 Krt26 Lama4 Lats2 Lgr5 Lima1 Lix1l LOC552880 Lox Lpar1 Ltbp2 Lum Marcks Matn2 Matn4 Mbtps1 Mdga1 Med15
Meox2 Mettl21a Mfap2 Mfap5 Mgp Mmp14 Mmp16 Mmp2 Mmp23 Mrc2 Mrgprf Msrb3 Mvk Mxra7 Mxra8 Ncam1 Npr3 Nudt6 Ogn Olfml1 Olfml3 Id3 Otor P3h1 P3h3
P3h4 P4ha3 Pabpc4l Pcdhb22 Pcdhb5 Pcolce Pdgfd Pdgfrl Pear1 Pi15 Plekhf1 Plpp1 Ccn3 Podn Pofut2 Pofut4 Poglut3 Postn Ppic Prelp Pros1 Prrx1 Prrx2 Ptgfrn Purg
Pygo1 R74862 Ralgapa1 Rangap1 Rcbtb2 Rcn3 Rgs3 Rhoj Rlim Rps20 Rspo3 Rtl3 Rwdd1 S1pr3 Samd4 Sar1a Scara3 Scarf2 Sdc2 Sema7a Septin2 Serpinf1 Serpinh1 Sfrp1 Sfrp2
Sh3d19 Skic3 Slc16a5 Slc2a10 Slc35a2 Slc38a10 Smoc2 Sparc Spats2l Srpx Srpx2 Sstr4 Tceal8 Tdrd3 Tgfbr2 Thbs1 Thbs2 Timp1 Timp2 Tmed1 Tmem17 Tmem200a Tnfaip6 Tnfsf11 Tnmd
Tox Tpbg Tspan6 Txndc11 Ubfd1 Ubtd2 Usp9x Vasn Vcam1 Vegfd Vinac1 Vkorc1 Wls Xrcc2 Yipf5 Zbtb1 Zbtb25 Zfp146 Zfp266 Zfp354c Zfp449 Zfp521 Zfp597 Zfp606 Zfp764l1
Zic4

Gene set: osteoblast day14
